DAG1
Homo sapiens, Enrichr library BioPlex 2017

Set type: proteins that physically interact with the named protein or belong to its complex
Resource: http://bioplex.hms.harvard.edu/

Genes (17):
- FKBP9 (FKBP prolyl isomerase 9)
- TNFSF8 (TNF superfamily member 8)
- LGALS9C (galectin 9C)
- LGALS8 (galectin 8)
- TCTN2 (tectonic family member 2)
- PCDHGA5 (protocadherin gamma subfamily A, 5)
- PCDHB11 (protocadherin beta 11)
- CEACAM21 (CEA cell adhesion molecule 21)
- TNF (tumor necrosis factor)
- IL13RA2 (interleukin 13 receptor subunit alpha 2)
- PCDHGB4 (protocadherin gamma subfamily B, 4)
- PCDHAC2 (protocadherin alpha subfamily C, 2)
- GINM1 (glycosylated integral membrane protein 1)
- CDH5 (cadherin 5)
- HTR3C (5-hydroxytryptamine receptor 3C)
- LGALS9 (galectin 9)
- HLA-DPA1 (major histocompatibility complex, class II, DP alpha 1)
